# long

Organism: Caenorhabditis elegans
Source: WormBase phenotype annotations

Animals are longer than control animals at the same developmental stage.

Genes whose perturbation gives this phenotype (207):
- 21ur-13027: (allele) WBPaper00043908
- 21ur-14233: (allele) WBPaper00043908
- acr-2: (allele) WBPaper00043908
- acr-7: (allele) WBPaper00043908
- acy-2: (RNAi) WBPaper00006395
- ahcy-1: (RNAi) WBPaper00004402
- algn-2: (RNAi) WBPaper00005654
- ani-2: (RNAi) WBPaper00005654
- apb-1: (allele) WBPaper00043908
- attf-3: (RNAi) WBPaper00005654
- C02D4.9: (allele) WBPaper00043908
- C06G1.1: (RNAi) WBPaper00006395
- C06G1.t1: (RNAi) WBPaper00006395
- C15C8.6: (allele) WBPaper00043908
- C15C8.8: (allele) WBPaper00043908
- C29E6.8: (allele) WBPaper00043908
- cacn-1: (RNAi) WBPaper00029258
- calm-1: (RNAi) WBPaper00006395
- capg-1: (RNAi) WBPaper00029258
- cdc-37: (RNAi) WBPaper00029258
- ceh-16: (RNAi) WBPaper00006395
- ceh-24: (RNAi) WBPaper00024497; (RNAi) WBPaper00029258
- cept-2: (RNAi) WBPaper00005654
- cki-1: (RNAi) WBPaper00029258
- clec-41: (RNAi) WBPaper00006395
- clpf-1: (RNAi) WBPaper00024497
- cox-6C (Mitochondrial cytochrome c oxidase subunit VIc/VIIs domain-containing protein): (RNAi) WBPaper00029258
- crim-1: (RNAi) WBPaper00031016
- cul-1: (RNAi) WBPaper00005654
- cyb-2.1: (RNAi) WBPaper00006395
- cyb-2.2 (Cyclin N-terminal domain-containing protein): (RNAi) WBPaper00006395
- cyk-1 (WAPL domain-containing protein): (RNAi) WBPaper00006395; (RNAi) WBPaper00029258
- daf-12: (RNAi) WBPaper00006395; (RNAi) WBPaper00024497
- dnc-1: (allele) WBPaper00043908
- eat-1: (allele) WBPaper00001709; (allele) WB:WBVar00144760
- ect-2 (Protein ECT2): (RNAi) WBPaper00024497
- egl-1: (allele) WBPaper00043908
- egl-10: (allele) WBPaper00043908
- egl-13 (HMG box domain-containing protein;Transcription factor egl-13): (allele) WBPaper00043908
- egl-14: (allele) WBPaper00043908
- egl-15: (allele) WBPaper00043908
- egl-18: (allele) WBPaper00043908; (RNAi) WBPaper00005654
- egl-19: (allele) WBPaper00000635
- egl-2: (allele) WBPaper00002305; (allele) WBPaper00043908
- egl-21: (allele) WBPaper00043908
- egl-23: (allele) WBPaper00002305
- egl-24: (allele) WBPaper00043908
- egl-30: (allele) WBPaper00002305
- egl-31: (allele) WB:WBVar00089519
- egl-32: (allele) WBPaper00043908
- egl-33: (allele) WBPaper00043908
- egl-36 (Potassium voltage-gated channel protein egl-36): (allele) WBPaper00002305
- egl-37: (allele) WBPaper00043908
- egl-4: (allele) WBPaper00004310
- egl-40: (allele) WBPaper00043908
- egl-44 (TEA domain-containing protein;Transcription enhancer factor-like protein egl-44): (allele) WBPaper00043908
- egl-46: (allele) WBPaper00043908
- egl-47: (allele) WBPaper00043908
- egl-49: (allele) WBPaper00043908
- egl-5: (allele) WBPaper00043908
- egl-7: (allele) WBPaper00043908
- elac-2: (RNAi) WBPaper00005654
- ell-1: (RNAi) WBPaper00040146
- emb-13: (allele) WB:WBVar00145355
- emb-18: (allele) WB:WBVar00145361
- emb-26: (allele) WB:WBVar00145380
- ets-10: (allele) WBPaper00043908
- exp-2: (allele) WBPaper00002305
- exp-3: (allele) WBPaper00002305
- exp-4: (allele) WBPaper00002305
- F55A8.7: (allele) WBPaper00043908
- F59G1.10: (allele) WB:WBVar00088774; (allele) WB:WBVar00143592
- F59G1.12 (ncRNA): (allele) WB:WBVar00143592
- F59G1.13: (allele) WB:WBVar00143592
- F59G1.4: (allele) WB:WBVar00088774; (allele) WB:WBVar00143592
- fat-5: (allele) WBPaper00055256
- fat-6: (allele) WBPaper00055256
- fat-7: (allele) WBPaper00055256
- flp-12: (allele) WBPaper00043908
- flp-16 (GQTFVRF-amide): (allele) WBPaper00043908
- flp-18: (allele) WBPaper00043908
- flp-21: (allele) WBPaper00043908
- flp-25: (allele) WBPaper00043908
- flp-33: (allele) WBPaper00043908
- glrx-5: (RNAi) WBPaper00006395
- gls-1: (RNAi) WBPaper00029258
- gon-14 (HAT C-terminal dimerization domain-containing protein): (RNAi) WBPaper00005654
- gpa-10 (Guanine nucleotide-binding protein alpha-10 subunit): (allele) WBPaper00043908
- gpa-11: (allele) WBPaper00043908
- gpa-13: (allele) WBPaper00043908
- gpa-14: (allele) WBPaper00043908
- gpa-15: (allele) WBPaper00043908
- gpa-17: (allele) WBPaper00043908
- gpa-5: (allele) WBPaper00043908
- gpa-7: (allele) WBPaper00043908
- gpa-8: (allele) WBPaper00043908
- gpa-9: (allele) WBPaper00043908
- gpb-2: (allele) WBPaper00001709
- gtbp-1: (RNAi) WBPaper00005599
- H06I04.8: (RNAi) WBPaper00005654
- H06I04.9: (RNAi) WBPaper00005654
- hda-4: (RNAi) WBPaper00006395
- hrpa-1: (RNAi) WBPaper00003988
- imp-2: (RNAi) WBPaper00005654
- ins-16: (allele) WBPaper00043908
- ints-2: (RNAi) WBPaper00024497
- jph-1: (RNAi) WBPaper00006395
- K09E4.1: (RNAi) WBPaper00029258
- K11G12.9: (allele) WBPaper00043908
- kca-1: (RNAi) WBPaper00006395
- kin-19: (RNAi) WBPaper00037838
- let-413: (RNAi) WBPaper00024497
- let-522: (RNAi) WBPaper00024497
- lev-11: (allele) WB:WBVar00275207; (RNAi) WBPaper00024497; (RNAi) WBPaper00029258
- lev-8: (allele) WBPaper00043908
- lin-17: (allele) WB:WBVar00089659
- lin-23: (RNAi) WBPaper00005654; (RNAi) WBPaper00006395
- lin-3: (RNAi) WBPaper00029258
- lin-31: (RNAi) WBPaper00028381
- lin-4: (allele) WB:WBVar00088774; (allele) WB:WBVar00143592
- lnp-1: (RNAi) WBPaper00006395
- lon-1: (allele) WBPaper00000031; (allele) WBPaper00029002; (RNAi) WBPaper00053771; 1 more
- lon-2 (LONg): (allele) WBPaper00005927; (allele) WBPaper00029002; (RNAi) WBPaper00005654; 4 more
- lon-3: (allele) WBPaper00005747; (RNAi) WBPaper00005680; (RNAi) WBPaper00005272
- lon-8: (RNAi) WBPaper00006395; (RNAi) WBPaper00029198
- mec-10: (allele) WBPaper00043908
- mir-124: (allele) WBPaper00043908
- mir-5552: (RNAi) WBPaper00024497
- mks-6: (allele) WBPaper00035429
- mod-1: (allele) WBPaper00043908
- mpk-1: (RNAi) WBPaper00031318
- mrpl-2: (RNAi) WBPaper00005654
- nas-37: (RNAi) WBPaper00005654
- ndx-4: (RNAi) WBPaper00006395
- ned-8 (Ubiquitin-like protein NEDD8): (RNAi) WBPaper00006395
- nhr-95: (allele) WBPaper00043908
- npp-21: (RNAi) WBPaper00005654
- nsun-1 (26S rRNA (cytosine-C(5))-methyltransferase nsun-1): (RNAi) WBPaper00005654
- ostb-1: (RNAi) WBPaper00005654
- pas-1: (RNAi) WBPaper00024497
- pdk-1: (allele) WBPaper00003568
- pign-1: (RNAi) WBPaper00004651
- pigt-1: (RNAi) WBPaper00006395
- pkc-1: (allele) WBPaper00043908
- prp-6: (RNAi) WBPaper00024497
- prx-6: (RNAi) WBPaper00024497
- rax-2: (allele) WBPaper00027335
- rbx-1: (RNAi) WBPaper00005654
- rfth-1: (RNAi) WBPaper00006395
- rheb-1: (RNAi) WBPaper00005654
- ribo-1: (RNAi) WBPaper00005654
- rol-6: (RNAi) WBPaper00053771
- rol-8 (Cuticle collagen 6): (RNAi) WBPaper00053771
- rpb-12 (DNA-directed RNA polymerases I, II, and III subunit RPABC4): (RNAi) WBPaper00029258
- rpl-22: (RNAi) WBPaper00005654
- rps-27A: (RNAi) WBPaper00005654
- rpt-6: (RNAi) WBPaper00006395
- sams-1: (RNAi) WBPaper00005654
- sec-62: (RNAi) WBPaper00005654; (RNAi) WBPaper00006395
- sem-5: (RNAi) WBPaper00005654
- ser-1: (allele) WBPaper00043908
- ser-2: (allele) WBPaper00043908
- ser-5: (allele) WBPaper00043908
- ser-6: (allele) WBPaper00043908
- ser-7 (G-protein coupled receptors family 1 profile domain-containing protein): (allele) WBPaper00043908
- skr-1: (RNAi) WBPaper00006395
- snf-11: (allele) WBPaper00043908
- sop-2: (allele) WBPaper00028988
- sor-1: (RNAi) WBPaper00005654
- sor-3: (allele) WBPaper00028988
- spcs-2: (RNAi) WBPaper00005654
- spd-1: (RNAi) WBPaper00006395
- sqt-1: (allele) WBPaper00000906
- sqt-2: (RNAi) WBPaper00053771
- sqt-3: (allele) WBPaper00000906; (RNAi) WBPaper00053771
- stt-3: (RNAi) WBPaper00005654
- sup-10: (allele) WBPaper00002305
- sup-9: (allele) WBPaper00036021; (allele) WBPaper00043908
- T06A10.2: (RNAi) WBPaper00006395
- T19A6.1: (allele) WBPaper00043908
- taf-9: (RNAi) WBPaper00006395
- tdc-1: (allele) WBPaper00043908
- tph-1: (allele) WBPaper00043908
- tpst-1: (RNAi) WBPaper00006395
- trp-4: (allele) WBPaper00043908
- trpa-1: (allele) WBPaper00043908
- trpl-2: (allele) WBPaper00043908
- tyra-3: (allele) WBPaper00043908
- unc-103 (Cyclic nucleotide-binding domain-containing protein;Potassium voltage-gated channel unc-103): (allele) WBPaper00002305
- unc-115: (RNAi) WBPaper00006395
- unc-15 (Paramyosin): (RNAi) WBPaper00040284
- unc-22: (RNAi) WBPaper00028381
- unc-31: (allele) WBPaper00043908
- unc-36 (Voltage-dependent calcium channel unc-36): (allele) WBPaper00001709
- unc-59: (RNAi) WBPaper00006395
- unc-93: (allele) WBPaper00000486
- vps-53: (RNAi) WBPaper00004651
- W06D12.8 (ncRNA): (allele) WBPaper00055256
- W07E6.5: (RNAi) WBPaper00005654
- xpa-1: (allele) WBPaper00035429
- Y37H9A.5: (RNAi) WBPaper00006395
- Y39B6A.87: (allele) WBPaper00043908
- Y49A3A.6: (RNAi) WBPaper00005654
- Y54G9A.5: (RNAi) WBPaper00004651
- zip-10 (Transcription factor zip-10): (RNAi) WBPaper00029226
- ZK1290.18: (allele) WBPaper00043908
- ztf-23: (RNAi) WBPaper00004651

Identifier: WBPhenotype:0000022
Parent terms: is a large; is a body length variant
